# GMP Metabolic Process (GO:0046037)

Organism: Homo sapiens
Source: Enrichr library GO Biological Process 2026
Set type: genes annotated to a Gene Ontology biological process
Resource: http://www.geneontology.org/

Genes (11):
ATIC, PRTFDC1, NT5M, NT5C, NT5C2, GMPR2, PFAS, HPRT1, PAICS, GART, GMPS
